# cytosolic [4Fe-4S] assembly scaffold complex

Organism: Schizosaccharomyces pombe
Source: Gene Ontology annotations
Aspect: cellular component
Evidence codes: IEA electronic annotation; TAS traceable author statement

A heterotetrameric complex with weak ATPase activity that is capable of scaffolding a 4Fe-4S (iron-sulfur) cluster. In yeast, the subunits are Nbp35 and Cfd1. In humans, the subunits are NUBP1 and NUBP2.

Genes annotated directly (2):
- nbp35 (Fe-sulfur cluster assembly ATPase Nbp35): part of, TAS PMID:34660592; IEA
- SPOM_SPAC806.02C (iron-sulfur assembly component): part of, TAS PMID:34660592

Identifier: GO:1904564
Synonyms: CIA scaffold complex; Nbp35-Cfd1 ATPase complex
Parent terms: is a ATPase complex; is a iron-sulfur cluster assembly complex
